Organism: Homo sapiens
Source: Enrichr library PFOCR Pathways 2023
Set type: genes read from a pathway figure of a published paper
Resource: https://pfocr.wikipathways.org/

Genes (9):
- GDF1 (growth differentiation factor 1)
- FOXQ1 (forkhead box Q1)
- DKK1 (dickkopf Wnt signaling pathway inhibitor 1)
- NODAL (nodal growth differentiation factor)
- GDF3 (growth differentiation factor 3)
- DKK2 (dickkopf Wnt signaling pathway inhibitor 2)
- LHX3 (LIM homeobox 3)
- DKK4 (dickkopf Wnt signaling pathway inhibitor 4)
- NKX2-1 (NK2 homeobox 1)

Gene set: PMC4423147 F8
Study: PMC4423147
